Set: abnormal spongiotrophoblast layer morphology
Species: Mus musculus (genes given as human orthologs)
Database: Harmonizome dataset MPO Gene-Phenotype Associations
Description: any structural anomaly of the middle layer of the placenta between the outermost giant cells and the innermost labyrinth layer; it has a structural role and also produces several layer-specific secreted factors (Mammalian Phenotype Ontology, MP_0004255)
Link: http://www.informatics.jax.org/searches/Phat.cgi?id=MP:0004255
Set type: phenotype
Association: gene-phenotype associations from phenotyping studies of knockout mice
Measurement: association by various assays depending on phenotype

Genes (57):
FBXW8, HSF1, AKT1, RBPJ, SENP2, EGFR, COMT, SOCS3, JUP, BIRC6, ARNT, ESRRB, MPI, ESX1, BRAF, MYH9, FGFR2, ERF, PRDM1, EGLN1, ARID1A, MAP2K1, CDKN1C, HAND1, SP3,
STK11, DLK1, GJB5, CSF2, GJB3, PEG10, NCOA6, PTP4A2, NODAL, MED1, ZFAT, MAPK14, NRK, CHM, ADAM17, FOXD3, PLAC1, HSD17B2, IL11RA, ZFP36L1, NUMB, PBRM1, C3, DLX3, CITED1,
RAF1, DUSP9, ALKBH1, PHLDA2, ELAVL1, G6PD, ASCL2
